Organism: Caenorhabditis elegans
Source: WormEnrichr library GO Biological Process GeneRIF
Set type: genes linked to the term through PubMed papers that mention both

Genes (32):
- abu-11 (Activated in Blocked Unfolded protein response)
- agl-1 (Glycogen debranching enzyme)
- apy-1 (Apyrase apy-1)
- arrd-1 (Arrestin C-terminal-like domain-containing protein)
- atf-4 (Transcription factor atf-4 homolog)
- atfs-1 (Stress activated transcription factor atfs-1)
- cdc-48.1 (Transitional endoplasmic reticulum ATPase homolog 1)
- ced-1 (Cell death abnormality protein 1)
- crh-1 (CREB homolog crh-1)
- crt-1 (Calreticulin)
- crtc-1 (CREB-regulated transcription coactivator 1 homolog)
- daf-16 (Forkhead box protein O)
- hif-1 (Hypoxia-inducible factor 1;PAS domain-containing protein)
- hpl-2 (Chromobox protein homolog hpl-2)
- hsp-4 (Endoplasmic reticulum chaperone BiP homolog;Heat shock 70 kDa protein D)
- hut-1 (UAA transporter)
- ire-1 (Serine/threonine-protein kinase;non-specific serine/threonine protein kinase)
- jamp-1 (JNK1/MAPK8-associated membrane protein homolog)
- lrk-1 (Leucine-rich repeat serine/threonine-protein kinase 1)
- manf-1 (Mesencephalic astrocyte-derived neurotrophic factor homolog)
- mdt-15 (Mediator of RNA polymerase II transcription subunit 15)
- mev-1 (Succinate dehydrogenase cytochrome b560 subunit, mitochondrial)
- mrp-7 (Multidrug resistance protein mrp-7)
- octr-1 (G-protein coupled receptors family 1 profile domain-containing protein)
- pat-3 (Integrin beta pat-3)
- pek-1 (Eukaryotic translation initiation factor 2-alpha kinase pek-1)
- pgp-3 (Multidrug resistance protein pgp-3)
- pink-1 (Serine/threonine-protein kinase pink-1, mitochondrial)
- rnf-121 (E3 ubiquitin ligase rnf-121)
- rpl-37A (Large ribosomal subunit protein eL43)
- skn-1 (BZIP domain-containing protein;Protein skinhead-1)
- xbp-1 (X-box-binding protein 1)

Gene list: response to endoplasmic reticulum stress (GO:0034976)
